phosphate-containing compound metabolic process
Saccharomyces cerevisiae S288C, Gene Ontology annotations

The chemical reactions and pathways involving the phosphate group, the anion or salt of any phosphoric acid.

Identifier: GO:0006796
Synonyms: phosphate metabolism
Parent terms: is a metabolic process
Child terms with annotated genes: phosphorylation (18); dephosphorylation (24)
Aspect: biological process
Evidence codes: IBA biological aspect of ancestor; IC inferred by curator; IDA direct assay; IEA electronic annotation; IMP mutant phenotype; TAS traceable author statement

Genes annotated directly (6):
- IPP1 (inorganic diphosphatase IPP1): involved in, IC PMID:8224193; IEA; IBA
- PHO11 (acid phosphatase PHO11): involved in, TAS PMID:11102525
- PHO3 (acid phosphatase PHO3): involved in, IDA PMID:2407294
- PHO5 (acid phosphatase PHO5): involved in, IMP PMID:16278456
- PHO81 (Pho81p): involved in, IMP PMID:4570606
- PPA2 (inorganic diphosphatase PPA2): involved in, IEA; IBA

Further genes annotated to more specific terms (42):
FMP48, INP52, IKS1, INP53, PTC4, LCB3, COQ8, MET22, PSR1, PPT1, TDA1, YMR1, PBS2, YPK3, YCH1, PTC7, CMK2, TPK1, LTP1, PTC5, YFH7, FIG4, LPP1, ISR1, INM2,
DPP1, INP51, GCN2, YPL150W, ATG1, INP54, TOR1, SAC1, IPL1, YOR283W, INM1, WHI2, RBK1, YNL108C, GAL1, GAL3, YSR3
